Disease: cataract 9 multiple types
Species: Xenopus tropicalis
Database: Alliance of Genome Resources disease annotations
Description: A cataract that has material basis in autosomal recessive or autosomal dominant inheritance of heterozygous or homozygous mutation in the CRYAA gene, which encodes alpha-A-crystallin, on chromosome 21q22.
Identifier: DOID:0110266
Synonyms: Cataract 9, multiple types, with or without microcornea; CRYAA-related disorder; CTRCT9
Parent terms: is a autosomal dominant disease; is a autosomal recessive disease; is a cataract
Evidence codes: IEA electronic annotation

Associated genes (2):
- cryaa (crystallin alpha A): implicated via orthology, IEA based on CRYAA (Hsa), Cryaa (Mmu)
- pitx3 (paired like homeodomain 3): implicated via orthology, IEA based on PITX3 (Hsa)
